nucleotide-excision repair factor 3 complex
Mus musculus, Gene Ontology annotations

One of several protein complexes involved in nucleotide-excision repair; possesses endodeoxynuclease and DNA helicase activities. In S. cerevisiae, it is composed of Rad2p and the core TFIIH-Ssl2p complex (core TFIIH is composed of Rad3p, Tfb1p, Tfb2p, Ssl1p, Tfb4p and Tfb5p. Note that Ssl2p is also called Rad25p).

Identifier: GO:0000112
Synonyms: NEF3 complex
Parent terms: is a nucleotide-excision repair complex
Aspect: cellular component
Evidence codes: IBA biological aspect of ancestor

Genes annotated directly (3):
- Bivm (basic, immunoglobulin-like variable motif containing): part of, IBA
- Ercc3 (excision repair cross-complementing rodent repair deficiency, complementation group 3): part of, IBA
- Ercc5 (excision repair cross-complementing rodent repair deficiency, complementation group 5): part of, IBA
